Organism: Homo sapiens
Source: Probes & Drugs

Targets (6):
- ALDH1A1 (aldehyde dehydrogenase 1 family member A1): biochemical pActivity 4.4
- HPGD (15-hydroxyprostaglandin dehydrogenase): biochemical pActivity 4.9
- NPC1 (NPC intracellular cholesterol transporter 1): biochemical pActivity 5.5
- RAB9A (RAB9A, member RAS oncogene family): biochemical pActivity 5.75
- RORC (RAR related orphan receptor C): biochemical pActivity 6.25
- SMN1 (survival of motor neuron 1, telomeric): biochemical pActivity 4.95

Compound: CFTR corrector 9
